# LINC00558

Organism: Homo sapiens
Source: Enrichr library lncHUB lncRNA Co-Expression
Set type: genes whose expression correlates most with the named gene across public RNA-seq samples
Resource: https://amp.pharm.mssm.edu/lnchub/

Genes (100):
ADAM30, AICDA, BBLN, C20orf173, CCDC144A, CCDC192, CCDC73, CLUL1, DAOA, DEFB107B, DENND6B, DGKI, DGKZ, EBI3, ELOA2, ELOA3BP, FAM186A, FSCN3, GJE1, IKZF3, KRTAP4-16, KRTAP6-3, LEMD1, LIN7A, LIPT2,
LRTM3, MGAT4D, MOB1B, MRPL48, NDUFC2, NDUFC2-KCTD14, OR10C1, OR10K1, OR10K2, OR12D3, OR13C8, OR14J1, OR1B1, OR1L8, OR1N2, OR1S1, OR1S2, OR2AP1, OR4C13, OR4C3, OR4C5, OR4D11, OR4K5, OR4X1, OR51V1,
OR52A1, OR52B2, OR5D13, OR5L2, OR6K6, OR6Q1, OR7A17, OR8B12, OR8D4, OR8H2, OR8J3, OR8K1, OR8U3, OR9Q1, OR9Q2, PAPOLB, PGLS, PLCZ1, PRAMEF18, RFXANK, RNF152, RPS3, SH2B2, SLC16A7, SLC36A3,
SPMIP2, SPO11, STPG2, SUGT1, SYT10, TAAR2, TAS2R13, TAS2R16, TMPRSS12, UCP2, USP17L11, USP17L13, USP17L18, USP17L19, USP17L20, USP17L22, USP17L23, USP17L25, USP17L26, USP17L27, USP17L28, USP17L30, USP17L5, ZCCHC13, ZIM3
